microRNA set: Highly expressed in Plasma
Species: Homo sapiens
Database: miEAA, Cellular miRNAome Highly expressed mature

microRNAs (5):
hsa-miR-92a-3p, hsa-miR-191-5p, hsa-miR-423-5p, hsa-miR-486-5p, hsa-miR-451a
